Organism: Rattus norvegicus
Source: Rat Genome Database disease ontology annotations
Evidence codes: ISO sequence orthology

Genes annotated directly (2):
- Grin2a (glutamate ionotropic receptor NMDA type subunit 2A): ISO from ClinVar PMID:25741868
- Thap1 (THAP domain containing 1): ISO from ClinVar PMID:25741868

Disease: spasmodic dystonia
A focal dystonia that involves the muscles that control the vocal cords, resulting in strained or breathy speech.
Identifier: DOID:0050844
Synonyms: laryngeal dystonia
Parent terms: is a focal dystonia
